# spinal muscular atrophy with lower extremity predominant 2B

Organism: Mus musculus
Source: Alliance of Genome Resources disease annotations
Evidence codes: IEA electronic annotation

A spinal muscular atrophy with lower extremity predominance that is characterized by decreased fetal movements and are congenital contractures consistent with arthrogryposis multiplex congenita and that has material basis in heterozygous mutation in the BICD2 gene on chromosome 9q22.

Associated genes (2):
- mt-Nd6 (NADH dehydrogenase 6, mitochondrial): implicated via orthology, IEA based on MT-ND6 (Hsa)
- Bicd2 (BICD cargo adaptor 2): implicated via orthology, IEA based on BICD2 (Hsa)

Identifier: DOID:0070350
Synonyms: SMALED2B; spinal muscular atrophy, lower extremity-predominant, 2B, autosomal dominant; spinal muscular atrophy, lower extremity-predominant, 2B, prenatal onset, autosomal dominant; spinal muscular atrophy with lower extremity predominance 2B; spinal muscular atrophy with predominant lower extremity 2B
Parent terms: is a spinal muscular atrophy with lower extremity predominant
